Organism: Drosophila melanogaster
Source: Alliance of Genome Resources curated wild-type expression

Genes expressed here (1):
- NaCP60E (Na channel protein 60E): (adult stage, immunohistochemistry) PMID:12488978

Structure: aedeagus
A tubular organ with a single external opening called phallotrema. The aedeagus is entirely membranous and laterally covered with fringe-like, irregular rows of long and blunt scales.
Identifier: FBbt:00004852
Synonyms: penis
Parent terms: is a integumentary specialization; is a male-specific anatomical entity; part of phallus
